# RCAN2

Organism: Homo sapiens
Source: Harmonizome dataset Pathway Commons Protein-Protein Interactions
Set type: interacting protein
Association: protein-protein associations from low-throughput or high-throughput protein-protein interaction data
Measurement: association by data aggregation

regulator of calcineurin 2. This gene encodes a member of the regulator of calcineurin (RCAN) protein family. These proteins play a role in many physiological processes by binding to the catalytic domain of calcineurin A, inhibiting calcineurin-mediated nuclear translocation of the transcription factor NFATC1. Expression of this gene in skin fibroblasts is upregulated by thyroid hormone, and the encoded protein may also play a role in endothelial cell function and angiogenesis. Alternatively spliced transcript variants encoding multiple isoforms have been observed for this gene. [provided by RefSeq, Oct 2011] (NCBI Entrez Gene Database, 10231)

Genes (2):
PPP3CA ELOC

Link: http://www.ncbi.nlm.nih.gov/gene/10231
